Organism: Homo sapiens
Source: Enrichr library Rummagene kinases
Set type: gene sets mined from supplementary tables of open-access papers
Resource: https://rummagene.com/

Genes (23):
KLF4, PTP4A1, OSM, TGFB1, GNA12, TP63, ESR1, EGF, HGF, EGFR, NANOGP1, NFE2L2, IGF1, BRD2, IL4, NANOGP8, TCF7L2, NANOG, EPAS1, AGT, AR, TNF, FGF2

Gene list: PMC10088260-13046 2023 2651 MOESM1 ESM.xlsx-Sup Table 6-Sup Table 6 Upstream Regulators Included In The EGFR-related Gene Sets And Therir Target Genes Predicted By IPA EGFR
Study: PMC10088260
